Organism: Homo sapiens
Source: Alliance of Genome Resources disease annotations
Evidence codes: IEA electronic annotation

Associated genes (3):
- SLC52A2 (solute carrier family 52 member 2): implicated via orthology, IEA based on Rift (Dme)
- SLC52A3 (solute carrier family 52 member 3): implicated via orthology, IEA based on Rift (Dme)
- SLC52A1 (solute carrier family 52 member 1): implicated via orthology, IEA based on Rift (Dme)

Disease: Brown-Vialetto-Van Laere syndrome
A syndrome that is characterized by sensorineural hearing loss and a variety of cranial nerve palsies, usually involving the motor components of the seventh and ninth to twelfth cranial nerves.
Identifier: DOID:0050694
Synonyms: pontobulbar palsy and neurosensory deafness; pontobulbar palsy with deafness; progressive bulbar palsy with sensorineural deafness
Parent terms: is a sensorineural hearing loss; is a syndrome; is a progressive bulbar palsy
Child terms with annotated genes: Brown-Vialetto-Van Laere syndrome 1 (1); Brown-Vialetto-Van Laere syndrome 2 (1)
